Gene list: G92062TF
Species: Homo sapiens
Database: Harmonizome dataset GlyGen Glycosylated Proteins
Link: https://glygen.org/glycan/G92062TF
Set type: glycan
Association: protein-ligand (chemical) associations curated from protein association studies
Measurement: association by literature curation

Genes (52):
- ADAM15 (ADAM metallopeptidase domain 15)
- ADORA1 (adenosine A1 receptor)
- ALCAM (activated leukocyte cell adhesion molecule)
- ATP1B1 (ATPase Na+/K+ transporting subunit beta 1)
- ATP1B3 (ATPase Na+/K+ transporting subunit beta 3)
- AZGP1 (alpha-2-glycoprotein 1, zinc-binding)
- BSG (basigin (Ok blood group))
- CD276 (CD276 molecule)
- CD47 (CD47 molecule)
- CD59 (CD59 molecule (CD59 blood group))
- CD63 (CD63 molecule)
- CPD (carboxypeptidase D)
- DLG1 (discs large MAGUK scaffold protein 1)
- EFNA3 (ephrin A3)
- ENPP1 (ectonucleotide pyrophosphatase/phosphodiesterase 1)
- ENTPD5 (ectonucleoside triphosphate diphosphohydrolase 5)
- EPCAM (epithelial cell adhesion molecule)
- F11R (F11 receptor)
- FAM171A2 (family with sequence similarity 171 member A2)
- FOLR1 (folate receptor alpha)
- GGH (gamma-glutamyl hydrolase)
- GLG1 (golgi glycoprotein 1)
- GUSB (glucuronidase beta)
- HSPG2 (heparan sulfate proteoglycan 2)
- IGSF8 (immunoglobulin superfamily member 8)
- ITGAV (integrin subunit alpha V)
- ITGB1 (integrin subunit beta 1)
- LAMP1 (lysosome associated membrane protein 1)
- LAMP2 (lysosome associated membrane protein 2)
- MPZ (myelin protein zero)
- MPZL1 (myelin protein zero like 1)
- MUC1 (mucin 1, cell surface associated)
- NOMO1 (NODAL modulator 1)
- NOMO2 (NODAL modulator 2)
- NOMO3 (NODAL modulator 3)
- PLXDC2 (plexin domain containing 2)
- PLXNB2 (plexin B2)
- PLXND1 (plexin D1)
- PODXL (podocalyxin like)
- POSTN (periostin)
- PRELP (proline and arginine rich end leucine rich repeat protein)
- PTK7 (protein tyrosine kinase 7 (inactive))
- SCARB2 (scavenger receptor class B member 2)
- SLC29A1 (solute carrier family 29 member 1 (Augustine blood group))
- SLC3A2 (solute carrier family 3 member 2)
- SLC44A2 (solute carrier family 44 member 2 (CTL2 blood group))
- SORT1 (sortilin 1)
- SPARC (secreted protein acidic and cysteine rich)
- ST3GAL1 (ST3 beta-galactoside alpha-2,3-sialyltransferase 1)
- SYPL1 (synaptophysin like 1)
- TM9SF3 (transmembrane 9 superfamily member 3)
- TMEM106B (transmembrane protein 106B)
